dol-P-Man:Man(5)GlcNAc(2)-PP-Dol alpha-1,3-mannosyltransferase activity
Drosophila melanogaster, Gene Ontology annotations

Catalysis of the reaction: an alpha-D-Man-(1->2)-alpha-D-Man-(1->2)-alpha-D-Man-(1->3)-[alpha-D-Man-(1->6)]-beta-D-Man-(1->4)-beta-D-GlcNAc-(1->4)-alpha-D-GlcNAc-diphospho-di-trans,poly-cis-dolichol + a di-trans,poly-cis-dolichyl beta-D-mannosyl phosphate = an alpha-D-Man-(1->2)-alpha-D-Man-(1->2)-alpha-D-Man-(1->3)-[alpha-D-Man-(1->3)-alpha-D-Man-(1->6)]-beta-D-Man-(1->4)-beta-D-GlcNAc-(1->4)-alpha-D-GlcNAc-diphospho-di-trans,poly-cis-dolichol + a di-trans,poly-cis-dolichyl phosphate + H+.

Identifier: GO:0052925
Parent terms: is a alpha-1,3-mannosyltransferase activity; is a GlcNAc(2)-PP-Dol mannosyltransferase activity
Aspect: molecular function
Evidence codes: IBA biological aspect of ancestor; IEA electronic annotation; ISS sequence or structural similarity

Genes annotated directly (1):
- Alg3 (ALG3, alpha-1,3- mannosyltransferase): enables, IEA; ISS; IBA
